# Ikzf1 (IKAROS family zinc finger 1) (part 2 of 4)

Organism: Mus musculus
Source: TFLink, small- and large-scale evidence

Targets, continued:
Col14a1, Trps1, Xdh, Atp6v1e1, 4933407L21Rik, Sash3, Tmem40, Akap8, Pla2g2c, Abca3, Ago4, Cst3, Spred2, Tut4, Tpx2, Naa40, Zfp740, Rif1, Cd38, Gmfb, Psmd7, Rbmxl1, Fbxo10, Ifnar2, Fzd1,
Tatdn2, Btbd6, Neb, Zdhhc12, Ikbkg, Ciao2b, Rpf1, Srsf6, Zmat4, Cntnap5b, Akr1c12, Exoc6b, Zfp541, Cdadc1, Akap12, Pdzrn3, Ttc28, Cd248, Nr6a1, Rpusd3, Mlycd, Tpcn1, F11r, Mfn1, Cxxc1,
Il1rn, Slc39a7, Ankrd12, Phpt1, Jagn1, Mrps18c, Gm10644, Coxfa4, Ccdc88b, Tmem39a, Acbd5, Zc3h14, Usp6nl, Acat2, Nxpe3, Kdm5a, Pttg1ip, Prkd2, Rpp25l, Zfat, Dnajc19, Gata3, Gtpbp8, Tbc1d31, Ube2d2a,
Raver1, Ppt1, Sema3c, Nfkb1, Fyttd1, Cdkn3, Meiob, Irf2bpl, Dnmt3a, Mrps16, Mapda, Akr1c13, Esrra, Grin3a, Zfp143, Hmg20a, Tgif1, Lyl1, Pi4k2b, Slc25a35, Gclm, Acyp1, Tmem230, Rlf, Snx31,
Trem3, Snrpd2, Junb, Mphosph8, Polr3g, Ndufa7, Mitd1, Sdc1, Taf11, Mtnd4, Vps41, Zfp472, Lig1, Uqcrq, Cenpi, Arpc4, Slc28a2, Lipa, Sema3d, Ccnt2, Ints11, Ska3, 2410002F23Rik, Gm5468, Ifi207,
Stk10, Slc7a8, Ndc80, P4ha1, Tm2d2, Arf4, Rplp2, Sorcs2, Ube2l3, Sec22a, Mta3, Ctps2, Tmem151a, Enkd1, Zfp26, Hectd2, Tmem116, Tnfsf10, Tepsin, Dnaja1, Spc25, Nim1k, Parp9, B4galt4, Iftap,
Tab1, Dnajc8, Btf3, Cysrt1, Snapc5, Trbv3, Card10, Nom1, Slc7a3, Arl6ip6, Aldh3b1, Mboat7, Aggf1, Idh1, Liph, Tmem135, Irgm2, Coro2b, H2ac25, Col4a6, Cox6b2, Cyld, Fbxo9, Ruvbl1, Pde7b,
Fkbp14, Cenpk, Etv1, Oas1b, Tnfsf13b, Eif2s3x, Spopl, Dbndd2, Tlr7, Grb2, Zmat3, Rps6ka6, Gpn2, Fam162a, Cybc1, Hexb, Stxbp4, Apba3, Lca5l, Ceacam1, Evx1, Gdf6, Letm2, Cd3e, Ccdc42,
Phc3, Carnmt1, Lacc1, Braf, Chd8, Oscar, Eif4ebp2, Cox11, Osr1, Nipsnap3a, Ubb, Chmp1b2, Dph1, Prcd, Zmynd10, Mier2, Sarm1, Pdk1, Cysltr1, Psma6, Pheta2, Wnt9a, Mynn, Tsc2, Eif2s1,
Mrfap1, Ighv8-6, Zfp764, Psmb10, Syk, Mims1, Gtf2f2, Washc4, Megf10, Wls, Twsg1, Mettl4, Prpf8, Tom1l2, 4933415A04Rik, Ski, Stard7, C1qtnf12, Bst2, Dcun1d5, Tmem204, Cisd3, Ppp4r3b, Uhmk1, Bloc1s3,
Sucla2, Flii, Glt1d1, Hc, Cebpb, Pou2af3, Smarce1, Dglucy, Eif1a, Zfand6, Phrf1, Coa7, Ddx25, Ifitm7, Mib1, Psme4, Nop53, Zfp703, Sir2l1, Rrp15, Ydjc, Aste1, Zfp101, Dnaaf5, Eif3a,
Tmem243, Nsdhl, 1700064H15Rik, Hacl2, Arpc2, Trim24, Ptch2, Fam98c, Gm12185, Cryba4, Ly6k, Rps11, Bad, Irag1, Paqr6, Zfp553, Rsbn1, Fndc3a, Chmp3, Sgf29, Cox10, Usp2, Fam89a, Vpreb1b, Rnf185,
Wnt5b, Themis2, Syt14, Ndufs4, Fgf20, Smim8, Prr3, Snx6, Zfp111, Msi2, Grina, Dact3, Otud3, Cited2, Dmac2l, Fam53a, Gm5447, Ube2l6, Cry2, Pcdh7, Prlr, Timm10b, Med18, Mex3b, Tbc1d15,
Ndufaf7, Vps13d, Ccr6, Pip4k2a, Sp2, Cpa3, Prrc2c, Arhgef3, Ndufa1, Mob4, Fgf15, Rhbdd2, Dhx34, Creb1, Slc12a7, Sdr39u1, Itpr3, Enc1, Ubiad1, Inka2, Wdtc1, Sfr1, Nek8, Gpnmb, Mdfic,
Fam151b, Tpd52, Ldah, Rtn2, Dxo, Xkr5, Themis, Rab33b, Btnl10, Rrp36, Edaradd, Gm10392, Tspan17, Psmb8, Ticam2, Yif1a, Tlk1, Zfp109, Emp1, Tfr2, Rnf187, Zfp251, Polr3b, Tceanc2, Rap2a,
Haspin, BC106179, Ighv2-7, Alox5ap, Hspd1, Klrd1, Dynlrb2, Raet1d, Acaa1a, Pcm1, Hoatz, Nolc1, Ark2n, Pink1, B3gnt3, Vwa5b2, Retreg2, Nubpl, Sft2d2, Galns, Egln2, Fgf12, Gm13278, Trdv5, Tsc22d2,
Zbtb44, Flvcr1, Tcstv6a, Mrps31, M6pr, Abhd14a, Tmem115, Dock7, Wfdc15a, Marcks, Lyrm2, Tollip, Rbm41, Srpra, Gm20696, Ppid, Ndufs1, Vgll4, Ift70a1, Necab3, Tspan31, Large1, Tti1, Gid8, Macroh2a1,
Dgkz, Polr1has, Gnai2, Stkld1, Mtfr1, Csnk1g1, Dynlt1, Rmnd5a, Zfp738, Dtx2, Mfsd1, Rbm11, Chaf1a, Tnrc6b, Lrwd1, Pno1, Got2, Snrpf, Mipep, Tmem170b, Tle1, Rtl8c, Vamp5, Mios, Sorl1,
Usp9x, Mapre1, Fbrsl1, Asgr2, Hlf, Fbxo46, Ldhd, Smg6, Atf7, Hirip3, Zdhhc4, Ccser2, Kcng1, Iqsec1, Sdhc, Ccdc9b, Alkbh5, Srp9, Ltv1, Rasa3, H3c1, Acp1, B430305J03Rik, Sccpdh, Tln1,
Txndc12, Prkg1, Hoxa7, Mif4gd, Psmc3ip, Tatdn3, Erbb3, Zkscan8, Banp, Asic3, Rmdn3, Nsd2, Lbh, Ccl25, Nfil3, Gm9776, Wrnip1, Ltbp2, 2200002D01Rik, Taf6l, Phf1, Kiaa0100, Tyms, Add3, Atp5po,
Slc24a4, Depdc5, Rnf150, Mrpl19, Rbm19, Frat2, Hycc1, Ssna1, Klhl22, Lat, Ndufa2, Kcnk5, Tmem158, Trip10, Gnb1l, Parn, Osbpl9, P2rx3, Dhx35, Colgalt1, Nxt1, Tgds, Rab31, Kmt2d, Brca1,
Ggn, Fndc7, Alg12, Ypel3, Helz, Zfp410, Fam114a2, Dpp4, Gas2, Rasgef1c, Tmco4, Fam114a1, Itfg2, Med26, Disc1, Tfrc, Ptges3l, Ly6m, Lars2, Yap1, Cspp1, Cyb561a3, Henmt1, Plxnd1, Nfkbid,
Ift122, Ppp1r16b, Ddx60, Tmem63a, Tmigd3, Ifrd2, Lamtor4, Abat, Ppp1r26, Nvl, Nmd3, Nudt12, Ccsap, Ptdss2, Gins4, F13a1, Bcor, Epn1, Anxa11, Slc22a21, Ttc33, Rabgap1, Zscan2, Bhlha15, Ncaph2,
Pus1, Ipcef1, Mical2, Rdh12, Tbx19, Ccnl2, Cops6, Psmd4, Crlf2, Mob2, Zbtb1, Samd1, Pi4kb, Commd8, Dnajb6, Fbxl20, Zzz3, Bub3, Pik3c2b, Srsf11, Rdh13, Hs6st1, Mex3a, Utp25, Mex3d,
Golga2, Or51r1, Kpna3, Gm20403, Ophn1, Cdk16, Marveld1, Cdh22, Ccdc15, Cnot2, Kat2b, Abitram, Trappc9, Ccdc14, Sgk3, Slc25a1, Sfxn3, Slfn9, Foxm1, Ier5l, Rlim, Vps13c, Zscan26, Tnfrsf26, Zfp54,
Rapgef1, Plk4, Fam221a, Get4, G6pdx, Ankhd1, Eef2, Abhd16a, Dis3l2, N4bp1, Net1, Zfp112, Xrcc6, Tzmp1, Cpsf4, Snx19, Klhdc4, Aoah, Selenoh, Il16, Irf6, Scyl3, Cdk5r1, Ywhaz, 2610021A01Rik,
Sumo2, Cdca4, Snai2, Ccdc120, Them6, Entpd7, Sufu, Sorbs2, Stam2, Ppp1r9b, Jmjd4, Tnni2, Purb, Naxe, Wdr54, Mul1, Pvr, Slc25a33, Tnfaip8, Prelid3a, Irak4, Sidt1, Ndnf, Igkv14-126, Mtor,
Itgb1bp1, Polr2m, Aldh9a1, Efcc1, Pofut2, Faim, Stx1a, Smad9, Nip7, Rap1b, Zbtb7c, Crebzf, Sec11a, Spire2, Sec13, Lysmd3, Oas1e, Gpc5, Nufip2, Rab44, Ccnc, 4930519P11Rik, Khdrbs1, Parp10, Cdc42bpa,
Snrpb, Pitx3, Slc37a4, Gpx1, Rps6kb2, Klf7, Htr1b, Kdm7a, Otud7b, Fam241b, Trpc3, Tcf19, Afg1l, Ybx2, Gm28044, Rack1, Dpp3, Cwf19l2, Evi5l, Mks1, Tulp3, Mtco2, Mrpl36, Ccdc184, Rab5c,
Cep44, Ccdc102a, Ttbk1, Insr, Ivns1abp, Gml, 4933408J17Rik, Seh1l, E2f4, Calhm5, Lipe, Srd5a3, Pabpc1l, Hmgcll1, Trav6-3, Ncbp1, Mical1, Klhl10, Tbc1d2, Tbata, Myl6b, Tnfrsf13b, Parm1, Npnt, Lpxn,
Ssr1, Spats1, Cers6, Birc6, Ncor2, Or2v1, Csnk1g3, Pnpla2, Jpt1, Phlpp2, Epha7, Mycn, Tmx1, Marcksl1, Alpk2, Elp1, Dagla, Cog7, Zfp385a, Tmem98, Podxl, Acad11, Ttc39c, Zfp526, Rnf149,
Zbtb41, Bcat2, Ckap5, Maff, Bahd1, Plekhf1, Trpv2, Exd1, Hspa1a, Tor1a, Immp1l, Cfap251, Adh5, Sars1, Amz1, Mef2c, Tbce, Ifit3b, Gpx4, Rad51d, Gfm1, Nphs1, Fam222a, Med20, Dap,
Smim7, Tusc2, Hmgn1, Hace1, Pjvk, Uck2, N4bp2l2, Atp8a2, Foxj2, Psmf1, Zbtb18, Myl12a, 3110070M22Rik, Crk, Commd6, Bud31, Tsen15, Nadsyn1, Nherf2, Neu3, Dop1a, Dgka, Hspe1, Slc2a6, Mapk3,
Plcb4, Chd2, Zfp91, Incenp, Pcdhgb4, Serpini1, Scn8a, Itga4, Adsl, Stambp, Timm44, Simc1, Slc15a4, Adra1a, Il12rb1, Gm20662, Tmem183a, Rabggtb, Nlk, Myzap, Samd4, Birc3, Mettl5, Igsf6, Tmem170,
Zfp821, Niban3, Dzip3, Tmem86a, Npy, Smad7, Zer1, Pcnx1, Selenos, Stbd1, Prpf6, Erich1, Il33, Serpinb12, Gpr171, Ro60, Wrap73, Egr3, Ell2, Hacd2, Kif20a, Rps26, Sla2, Snx25, Grm6,
Riok1, Usp42, Sf3a2, Ppp1r37, Satb2, Pigs, Adamts14, Ccno, Gdpd5, Ilrun, Foxk1, Aar2, Rundc3a, Zfyve21, Sec22c, Eif2b3, Terb2, Grin2d, Dld, Suds3, Ppp4c, Arrdc4, Glt8d1, Eepd1, Trim30a,
Mrpl3, Bod1, Cracr2a, Tomm5, Ssbp2, Rpa1, Lrrc3c, Egr1, Chst3, Camk2a, Cep83, Dnah7c, Sil1, Mrpl24, Dhx57, Pdlim7, Hk2, Myo10, Slc25a36, Zfp871, Pygl, Hdac10, Sirt3, H2bc9, Fis1,
Elovl4, Sesn1, Itpr2, Adipor2, Ankrd13a, Hint2, Orc1, Dhrs9, Kbtbd8, Popdc2, Sarnp, Olr1, Pank1, Aoc1, Wwp1, 4833439L19Rik, Rab6a, Irgq, 2610008E11Rik, Crtc2, Esco1, Rbks, Rasl11b, Hmx2, Rapgef6,
Fkbp1b, Cbx5, Osbpl11, Tmem138, P4htm, Snx1, Nin, Gatd1, Zfp758, Mapk8ip1, Srsf3, Sik3, Map2k4, Cep41, Cryzl2, Crcp, Bola3, Os9, Klf4, Sertad4, Dcp1b, Tarbp2, Stimate, Dpp9, Taf4,
Morn2, Prkca, Slc8b1, Gfod2, Camk2n1, Aftph, Neil2, Rnf6, Gnat1, Btbd18, Orai1, Pi16, Cnnm3, Piga, Pds5a, Ntn3, Amn1, Dgcr2, Tmem67, Ivd, Meis3, Edem2, Larp4, Reep2, Ercc6,
Suz12, Il1r1, Acsf3, Pla2g12a, Hpca, Exoc6, Brix1, Ndufb8, Farsa, Mrps7, Timp2, Tlr1, Mospd1, Cd300a, Liat1, Pxn, Nqo1, Tent4a, Ctsd, Cept1, Prg3, Phf11a, Scn2b, Cpne2, Usp28,
Rest, Prss50, Spast, Pcsk2, Yju2b, Slc12a4, Zfp280c, Dlst, Pphln1, Zswim1, Rarg, Or9a4, Ssrp1, Thap12, Ten1, Cyp4v3, Igkv3-4, Gm10762, Mesd, Cav1, Lin52, Mapk6, Bicdl2, Rps17, Hmgn2,
Ddrgk1, Zp1, Gm3086, Rps6ka2, Ddx39b, Calu, Zswim7, Pf4, Clic4, Arfip2, Ints7, Laptm5, Eif1ad, Rps12, Top1mt, Efna4, Cimip5, Chrac1, G2e3, Ppy, Naga, Dpf2, Glo1, Hdhd3, Abracl,
Zfp169, Rac3, Htra4, Tfe3, Pi4ka, Tubd1, Cd55, Syt1, Ttc7, Slc25a12, Cfap184, Taf5l, Ears2, Cldn9, Or13a18, Bivm, Glyr1, Pelp1, Golim4, Slc20a1, Mamdc4, Pabpn1, Myo9b, Mindy1, Ccne1,
Snrpg, Ankrd2, Tspyl2, Acox1, Pkdcc, Apip, Adamtsl3, Zfp235, Dhrs7b, Rcan2, Spsb1, Tlk2, Oxsm, Galt, Anapc11, Rpl27, Polg, Cdk10, Pnkp, Shc1, Cyb5b, Fam187b, Rnase6, Kcnk6, Txlng,
P2ry10, Cdk7, Gem, Pdcd10, Slc35h1, Znfx1, Kat6a, Ccn3, Anxa2, Zfp239, Zfp341, Tmed9, Pikfyve, Eed, Dipk1b, Ankrd55, Cd302, Sass6, Gpbp1, Keap1, Zscan29, Fbf1, Zfp369, Slc4a11, Sertad2,
Cfl2, Slc27a1, Zfp142, Sack1d, Ubr5, Itk, Gid4, Zfp800, Clint1, Cstf2t, Rab11b, Tapbpl, Ilf3, Rasgrp3, S100a8, Tia1, Armh3, Abca2, Gjc2, Fbxw5, 9130008F23Rik, Cdr2l, Agbl5, Slc41a1, Macf1,
Rbms2, Ppfia4, Arhgap27, Dus1l, Cep152, Gm10720, Plekho2, Gal, Zfp932, Terf1, Gnai3, Trbj1-2, Slc5a3, Smdt1, Gdpd3, Spring1, Ppp1r7, Zfp467, Mvk, Zfp51, Lrrn3, Gpank1, LTO1, Heatr1, Paqr5,
Cacna2d4, Madd, Nusap1, Hook3, H2bc3, Zdhhc9, Mpnd, Tnfrsf25, Glt28d2, Ak1, Ksr2, Dcp2, Noxo1, Pole3, Ank1, Cenpq, Dhx15, Taok2, Rnf157, Ighv1-13, Zc3h3, Nudt16l1, Zcchc17, Tph1, Clasp1,
Top2a, Fahd2a, Pip5k1b, Ppargc1a, Scrt2, Aph1c, Ciita, Npc2, Wdr74, Wfdc21, Mageb3, Pyroxd2, Mtg1, Zfp959, Cln5, Ctnnb1, Med13, Alas1, Ftl1, Enpep, Pde4b, Plekhh3, Tlr5, Bach2, Nek9,
Tnfrsf13c, Kmt2a, Adora2b, Mtmr4, Tufm, Klhl36, Mapkbp1, Rps6ka1, Zfp277, Sh3bp2, Unc79, Nxf1, Sptb, Adck5, Cdh23, Kcnip2, Tubb3, Pemt, Abhd2, Ppp3r1, Hltf, Flywch1, P2ry2, Map3k11, Slc25a51,
Rnaseh2b, Adam33, Acap2, Trav14n-3, Rcn2, Znrf3, Pcdhb1, Sgcb, Sntb1, Trav14-3, Coq4, Rab19, Fut10, Lrrc58, Kntc1, Bcap31, Cxcl3, Hps6, Dkc1, Nkapd1, Hexim2, Jph4, Sdhd, Mtmr9, Rrp1,
Zfp367, Zfp457, Antxr1, Chm, Txndc9, Prpf18, Foxred1, Cnot3, Mroh7, Gprc5a, Capn13, Atf5, Nde1, Rnaseh2a, Crp, Prelid2, Cracdl, Gcfc2, Ptprc, Bcat1, H6pd, Smim29, Zbtb20, Ap2a1, Aldh1l1,
Gsk3b, Glb1l, Leo1, Ier3, Pkd2l2, Slc23a4, Nol8, Dazap1, Ikzf2, Zfp263, Tlcd3b, Otud4, Rhoq, Ppp2r5e, Ddost, Tmem35a, Gak, Cep57, Gdpd2, Unc93b1, Tmem9b, Barx2, Lrrc71, Hand1, Ly75,
Cramp1, Ascc2, Itga9, Ddx52, Mpp4, Muc20, Ccdc126, Ubxn8, Scaf8, Mc1r, Ppp4r1, Rmi2, Cd84, Nfx1, 2010109A12Rik, Rwdd2a, Slc41a3, Rnf138, Utp18, Slc35d3, Ndufa3, Ppard, Kif16b, Acvr2a, Zbed3,
Tyw3, Gcn1, Camkk1, Lcp1, Ctdsp2, Tsc22d1, Snap29, Cirbp, Rps6kb1, Jdp2, Kbtbd7, Ciao3, Lamb3, Nipsnap3b, Cast, Fut2b, Nid2, Bmpr2, Rnf170, Nup42, Gm20708, Cyb5r1, Rph3a, Ift25, Sephs1,
Faap20, Rps21, Snapc4, Fto, Sdhaf3, Lsm6, Sort1, Flt4, Sppl2a, Cpm, Zrsr2, Arl10, Gna13, Ncbp2, Abcb1a, Pex1, Pgd, Glul, Eny2, Rapsn, Eif3m, Zfp865, Mbd2, Pomp, Parp2,
Trav8n-2, Six5, Borcs5, Pecr, Tcerg1, Bst1, Metap1d, Trdv2-2, Rab42, Ywhah, Rnf181, Tmem175, Ifnb1, Hcst, Atic, Klra2, Pilra, Srsf1, Smu1, Cdr2, Rab11fip2, Zfp1003, Parp8, Polr2a, Atp10d,
Tex30, Mtif2, Frg1, Rnase10, Igtp, Cnot10, Pex16, Gm11175, Nhej1, Memo1, Tmem234, Smtn, Slc5a5, Zc3h4, Actn3, Lpin2, Noc4l, Pspc1, Spsb4, Sppl2b, Ralgapa2, Ccnh, Nkx2-6, Ezh1, Ubc,
Akap10, Ube2z, Pcif1, Trappc6b, Jcad, Morf4l2, Abhd4, Letm1, Ano6, Stard9, Dph7, Zfp266, Wars1, Mterf4, Rad51c, Micall1, Trdj1, Dgcr6, Gad1, Uevld, Scd2, Trgj2, Mertk, Adcy3, Xiap,
Ing3, Trav23, Scamp3, Fads1, Slc25a40, Clk3, Hcar2, Zfp74, Sin3a, Acsbg1, Grk5, Cln3, Paics, Crbn, Arid1a, Endou, Polr1a, Cnrip1, Anapc16, Rtn4ip1, Afp, Tnk2, Zfp579, Oxld1, Gm5475,
Cib2, Pip5k1a, Cd300c, Plekhj1, Hus1, Nomo1, Gm26938, Uap1l1, Zzef1, Gm11168, Psrc1, Pals2, Sptssa, Wnt10a, Rbfa, Kcna7, Zfp677, Pde6d, Ppfia3, Mrpl9, D930020B18Rik, Mplkip, B4galt3, Rab29, Reps1,
Pilrb2, Bcl2l15, P3h1, Hivep1, Maea, Gca, Poldip3, Sting1, Scgb1c1, Dnajc25, Nck2, Ccdc40, Arcn1, Wapl, Samd15, Zswim8, Yod1, Foxh1, Kars1, Polr2h, Eef2kmt, Bet1l, Eogt, Atp13a3, Mt-Cyb,
Raph1, Zkscan14, Sirpa, Grb7, Syce2, Lst1, Bcar3, Txnip, Akt1, Serpina3f, Cul1, Cxadr, Rida, Gorasp2, Rps6kl1, Arhgap25, Mgrn1, Stard10, Myo1b, Slc16a6, Alad, Sema4g, Ppef2, Arhgef16, Dlx4,
Hexim1, Mtmr11, H2bc4, Adgre4, Zdhhc6, Pgpep1l, Sertad3, Asf1a, Gabarapl1, Cdh1, Pbld2, Nova1, Tnip1, Cep350, Gbf1, Map2k6, Cd4, Or2t35, Bap1, Emilin1, Rad23b, Zfp362, Prelid3b, Anxa2r2, Zbtb11,
Shq1, Nedd4, Slc25a23, Mark2, Gemin2, Sp6, Eaf2, Rasgrp1, Fstl1, Dusp1, Rcl1, Cox6a1, Pepf, Wdr55, Phax, Rnf24, Dusp4, St3gal6, Mapk8ip3, Hdac4, Akap17b, Tmem260, Mrps26, Snrnp27, Kat5,
Pot1a, Zmym2, Syngap1, Cdkn2c, Lbr, Cdc45, Pfkfb1, Ccdc8, Neurl2, Cdc73, Neurl3, Pigo, Galnt1, Trav13n-4, Btbd19, Bcl6, Mrpl30, Zfp442, Zfp35, Tmem19, Abcf3, Lhfpl6, Mtmr3, Ehd3, Nxph1,
Homer1, Klc2, Trpm1, Thnsl1, Fam135a, Atad2, Fstl3, Nkiras2, Ccnb1, Ahctf1, Med12l, Atp4a, Pole4, Crppa, Rtcb, Sipa1l1, Psap, Purg, Adcy5, Son, Xaf1, Focad, Got1, Trbv31, Tppp3,
Slamf1, Rpl30, C1qc, Spr, Trp53rka, Cptp, Scnm1, Tnfsf13, Arhgap4, Ank2, Ighv1-12, Cadm4, Prdx5, Tiprl, Lsp1, Zbtb4, Atr, Smim10l1, Mlx, Stim2, Dcps, Immt, Pdpr, Ptgs1, Six1,
Dnah1, Atp5pb, Tigd3, Fancg, Mmgt1, Mcm8, Cep295, Afg3l1, Golph3l, Plpp5, Zfp712, Traf1, Slc25a16, Fxn, Scara5, Usf1, Tmem123, Fignl1, Igkv12-46, Arrdc1, Batf3, Lhpp, Wdr6, Trbj2-1, Zfp449,
Tgfb3, Pde4a, Reep3, Gm43738, Tmem127, Eya2, Vldlr, Rev1, Lif, Spata17, Gga3, Hyi, Hnrnpm, Tchp, Srprb, Acsf2, Rd3l, Glrx3, Ighv14-2, Ptpru, Trim56, Cdc6, B9d1, Cfap54, Fdps,
Exosc2, Tmed2, Pinlyp, Klhl14, Oplah, Strn, Fam171b, Recql4, Dalrd3, Dpm1, Fbxo3, Xntrpc, Senp6, Dolk, Scyl2, Cby3, Tlr6, Vta1, Nck1, Fam193a, Pih1d1, Trav12-3, C1qa, Ccna2, Zfp580,
Psg16, Sclt1, Prokr1, Trgc1, Hacd3, Lilrb4a, Stk39, Vmac, Ift38, Peli3, Tgs1, Rnf19b, Ccdc57, Agl, Xpr1, Ube2n, Nos2, Stac2, BC051142, Hoxa4, Smg1, Inpp5k, Cercam, Pdgfrb, Usp35,
Tbl3, Scnn1g, Pcyox1l, Aldh1a2, Ighv8-2, Rhoa, Hnrnpll, 4930524J08Rik, Hsd17b8, Ppat, Ndufb3, Sod2, Tex44, Snx33, Ankrd16, Zkscan6, Rab4b, Rsph3b, Ppwd1, Taf3, Tfcp2, Itgam, Ap1g2, Letmd1, Rprd1b,
Duoxa2, Iqsec2, Stard3nl, Nod1, Syt7, Hspbap1, Nmrk1, Hyal2, Ttc24, Srm, Dlg1, Dll3, Fam3a, Pot1b, Fzd3, Itgb7, Fgfr1, Gm5464, Lmbrd2, Pdcd6, Cacng2, Atosa, Ehf, Yif1b, Ifi47,
Igbp1, Tmc6, Dnmt3l, Rfx4, Wdr38, Rpl10, Mtnd6, Syne2, Sox17, Fam120b, Rbmx2, Prr14l, Cul4b, Tmed8, 1810062G17Rik, Matr3, Rhot1, Cars1, Cp, Rpl36, Fut4, Ero1a, Eya3, Adgrb2, Dph3,
Wdr31, Slc61a1, Btk, Tuba1b, Dram2, Myh14, Fbxo6, Ceacam9, Nceh1, Kctd3, Vps29, Tmem268, Yrdc, Heca, Pim2, Ercc3, Cep68, Rcn1, Ccnd1, Atf6, Msantd2, Bub1, Chmp7, H2ac11, Large2,
Atxn7l2, Cul9, Actn2, Gm17490, Cdk5rap2, Urad, Nrarp, Fam168a, Cdk13, Lpar6, Spdya, E130116L18Rik, Cblb, Gfm2, Cul5, Cyp2w1, Pex14, Agk, Gosr2, Ttll11, Pithd1, Icmt, Tpm3, Zfp507, Igkv3-5,
Mocs1, Rnpepl1, Zfp790, Parg, Vav3, Zfp575, Atp6v0e2, Gpha2, Tmem87b, Ncoa6, Bcl11a, Itch, Proser3, Eef1a1, Tshz2, Arih2, Zfp87, Fbxo2, Prkn, Gm14548, Fastkd2, Mcm7, Trappc4, Aurka, Rad54l,
Wdr44, Polr2b, Pik3cd, Rgs12, Dnajc2, Rpl21, Gm37240, Git2, Itga2b, Sypl1, Stk4, Amer2, Casp8ap2, Il18r1, Gtf3c1, Tmed4, Trnt1, Nol6, Sytl1, Il2rg, Atp8b4, Elk1, Mndal, Tmem120b, Pgs1,
Siva1, Grk4, Zbtb24, Rbm15b, Rpl15, Snrpe, Zfp13, Ttk, Ifit2, Uqcr10, Rcn3, Rarres1, Ubxn4, Cnot1, Nenf, Cfap57, Igkv3-12, Mrpl48, Izumo1, Cgas, Pdxdc1, Glb1, Elapor1, Psmb4, Syde2,
Arfgef1, Togaram2, Diaph3, Zfp622, Tsnaxip1, Padi4, Rhbdf2, Klhl25, St6galnac4, Snx27, Gpsm2, Ism2, Nr1h3, Tecpr1, Pdcl3, Cert1, Dnajc10, Cdk12, Trmt1, Emg1, Hsd17b12, Rufy3, Cc2d1a, Tef, Zfp385c,
Zfyve19, Mxd1, Elovl3, Rpl19, Cibar1, Lgals3, Srsf2, Rspry1, Nudt14, Gm20715, Ugt1a8, Nnt, Cdc42, Commd7, Tas1r1, Med11, Socs1, Strada, Stxbp1, Nup160, Krr1, Prdm11, Senp5, Por, Crebrf,
Morn1, Dbil5, Ube2e3, Kcnk12, Carmil3, Gimap6, Npc1, Map7, Irf3, Rpl12, Hmgcr, Rars1, Hsd11b1, Specc1, Epo, Zdhhc15, Ipo13, Chmp2a, Zfp1007, Senp8, Mrpl40, Zdhhc21, Gatm, F2rl3, Dpysl2,
H2-Ob, Vps37b, Tespa1, Tssk6, Ormdl2, Abcc10, Cfap126, Ube2i, Atp6v1g2, Zfyve26, Rad54b, Dcaf8, Ccbe1, Stap1, Bola2, Cytip, Pcdh9, Mro, Iah1, Vps33b, Btla, Znhit1, Fas, Mef2a, Kif5b,
Lmo1, Nat8f4, Enox2, Ptpa, Tceanc, Ccpg1, Rcsd1, Tprkb, Mafb, Srrt, Wdr3, Slc7a5, Lax1, Med4, Atg16l2, Gzma, Acvrl1, Gstt3, Gdi2, H2ac20, Rassf7, Ets1, Rps27, Fggy, Grk3,
Rapgef4, Atg4b, Thap2, Tmem132e, Zfp692, Mmp14, Arhgef7, Nup153, Atp6v1d, Zbtb33, Dnajc5, Klhdc8b, Acd, Zbtb22, Ifna4, Dph6, Cbfa2t2, Cimap1a, Cant1, Nkd2, Dtnb, Dock10, Pde11a, Asgr1, Aldh7a1,
Tbccd1, Golgb1, Txndc17, Otub1, Fxr1, Rps13, Abraxas1, Nav1, Vezf1, Pla2g15, Antkmt, Arap1, Tab3, Nes, Gm10941, Ccl9, Lhfpl2, Slc6a16, Cct6b, Gm44503, Commd1, Exosc1, Lrrc61, Fam178b, Slc25a13,
Eloa, Sp110, Mrpl16, Cyba, Wdr53, Hfm1, Fbxo31, Haghl, B230217C12Rik, Ddx23, Snrnp35, Lrrc45, Ppfia1, Bambi, Map3k8, Ilkap, Recql5, Il7r, Pura, Pkmyt1, Pnpla3, Srebf2, Nmi, Cd109, Ano8,
Dhx37, Kdm4a, Atp2c1, Ccdc82, Csf2rb2, Pcdhga5, Hoxc13, Bcs1l, Pnpla7, Rela, Atp5mj, Sirt6, Cnga3, Lpcat3, Fpgs, Pdxk, H2-T24, Tubb2b, Fmr1, Sec11c, Cul7, Fmc1, Wdpcp, Mrpl28, Stum,
Ift70b, Mybpc1, Nr1h2, Ptges2, Zfp62, Asxl1, Hinfp, Espl1, Kcnk4, Farp1, Pex6, Gng10, Sgms1, Zfp532, Prx, Opa1, Chd7, Lca5, Azin2, Wdr83os, Tmem179b, Tsfm, Scg5, Klhl2, Trpa1,
Tmem106a, Zfp513, Ptov1, Ifih1, Rab14, Kantr, Tagln, Kdelr2, Srpk3, Mrpl11, Creb3l2, C8g, Traf7, Col26a1, Cdkn2aip, Esam, Cfap77, Gm42878, Nmral1, Brms1l, Gpatch8, Cenpx, Rinl, Dnajc1, Gmeb2,
Sav1, Trav8d-2, P2rx6, Kcns2, Cdh24, Doc2b, Kif2c, Atxn7l3, Adprh, Fcor, Ntan1, Itga1, Mrpl23, Scand1, Nob1, Malt1, Gne, H3-3a, Gltp, Mthfd1l, Brd2, Dhx36, Emp3, Hspa5, Pebp1,
Sds, Kiz, Klf5, Csf3, Shmt1, Ppp1cb, Elmo3, Hid1, Plpbp, Ptpn21, Nup210, Ift81, Prss57, Lipt2, Ccdc60, Wbp11, Trim27, Lix1, Tle2, Sft2d1, Ctse, Adss1, Mast2, Spag4, Hbb-bh1,
Zbed4, Thbs1, Eme2, Igf2, Rnf7l, Usp37, Ap3m1, Slc48a1, Stx2, Ftdc1, Zfp994, Slc26a11, Phb2, Smim20, Rtn4r, Echdc3, Ctla2b, Esd, Sipa1l3, Slc38a1, Layn, Rasa2, Unc45a, Rad18, Exosc3,
Adnp2, Tnfrsf1b, Gm3336, Rab30, Dlec1, Ogt, Smim24, Rnf215, Ndrg2, Nadk2, Siglech, Terf2, Rabggta, Rybp, Rcc1, Ncbp2as2, Traj42, Ostf1, Slc35b4, Frmd6, Nptn, Tubgcp6, Dynll1, Mideas, Tnni1,
Csf2rb, Tnfsf18, Hexd, Mlxip, Mtch2, Zfp707, Fscn2, Fhdc1, Farp2, Ercc8, Izumo1r, Hif3a, Fcho2, Shoc2, Insyn2b, Tnfrsf1a, Zmynd12, Hadhb, Slc43a2, Fnbp4, Pde9a, Dusp11, Zfp593, Pltp, Gpc1,
Tcf24, Susd1, Socs2, Scn4a, Zfp609, Gnat2, Klhl7, Pfdn6, Zmpste24, Tmem59, Lgals8, Polq, Fam161b, Oxr1, Aldh1a3, Tmem14c, Sart1, Kif23, Med12, Plk2, Tet3, Calhm2, Gpr137c, Col8a1, Psen2,
Agrn, Herc2, Ccdc71, Fuom, Txnl4a, Arl6, Slc9a6, Tgif2, Utp14a, Pdlim1, Spata18, Plin2, Colgalt2, Ugp2, Cnbp, Gfod1, Cnksr3, Amer3, Tspyl3, Def6, Agfg1, Wdr18, Xrn1, Qsox1, Lonrf1,
Idh3a, Calcrl, Lactb2, Ascc1, Agpat4, Zfp658, Lrrc20, Smad4, Ly96, Rpl18a, Ptcd3, Tor1aip1, Tmem163, Tpd52l2, Tm9sf3, Kcnip3, Setbp1, Rbm39, Spty2d1, Cimap3, Slc30a5, Fdxacb1, Atl1, Slco2b1, Rsf1,
Lyrm1, Mettl3, Elobl, R3hdm1, Fank1, Sntg2, Btbd8, Ca13, Fpr1, Csmd3, Thap7, Clk2, Hnrnpdl, Katnal1, Pald1, Drc11, Cnr2, Haus6, Mpc2, Rnf14, Supt16, Gfra2, Chmp5, Ddb2, Rsrc1,
Zfp119a, Atp1b3, Pfas, Shmt2, Retsat, Trav6d-4, Ubr3, Rabgef1, Hps1, Clcn3, Prickle4, Pus3, Actrt3, Heatr5b, Prps2, Il6ra, Tmem164, Gm42957, Kmt5c, Pls1, Smagp, Reep6, Nras, L2hgdh, Atg9a,
Pdf, Isy1, Pdzd9, Siglecg, Tm4sf5, Lrp1, Rsph9, Gars1, Thap11, Mcts1, Batf2, Tmx4, Trbv13-2, Dnph1, Med14, Mettl23, Slc25a3, Fmn2, Igkv3-7, H2-Q7, Xpo4, Ube2f, Tigd4, Rigi, Fli1,
Hspa4l, Gsta4, Carmil1, Bicd2, Hmgn3, Zfp7, 9030612E09Rik, Gm26596, Rheb, Prox1, Fn1, Wnt11, Terb1, Cct4, Upp2, Mgat5b, Gm9922, Ddx31, Lin37, Polr3c, Stx17, Cpne4, Ctdspl2, Zc3hav1l, Camk2n2,
Speer2, Isyna1, Tacc3, Rpusd1, Osbpl3, Dnajc11, Tmem71, Tmem198, Leprotl1, Tmem128, Il10rb, Mageh1, Dvl2, Papola, Btc, Ube2g2, Samd11, Nrp1, Msx3, Iars1, Spdye4b, Prxl2a, Zdhhc20, Brwd1, Unk,
Cdc20, Hmgb3, Ndufaf5, Nlrc3, Uba5, Dido1, Zc3h13, Exoc7, Vill, Aif1l, Cwf19l1, Dynlt4, Pask, Krtap10-33, Pigf, Psd4, Asic4, Rabl3, Aars1, Prpsap1, Rbm7, Txnrd3, Kmt5b, Scamp4, Cdnf,
Phip, Exoc5, Telo2, Nrep, Ttyh3, Tac4, Ttc4, Plscr4, Pxk, Gm20422, Rbm24, Ccnj, Fbxo44, Myom3, Hsd3b7, Ufm1, Ddx56, Ccdc92b, Uvrag, Apol10b, Smg9, Il21r, Tmem26, Zfp879, Hopx,
Eif3g, Gm29609, Prelid1, Slc13a5, Trim63, Erg, Man2a1, Sppl2c, Lrmda, Igf2bp3, Pik3cg, Ms4a6c, Smim13, Fbn1, Rpf2, Zc3hc1, Fam227a, Teddm1a, Cln8, Apeh, Zfp207, Cip2a, Cox4i2, Ccdc90b, Slc30a3,
Nyap1, Hmcn1, Sowaha, Axin2, Heatr3, Zdhhc24, Zfp128, Sytl3, Nup133, Enho, Atg9b, Ap5m1, Cactin, Mindy2, Clcc1, Drg2, Alg1, Dph5, Mid1, Pex10, Myo18b, F8, Fbln2, Nop16, Ndufb5,
Clec4a2, Ccdc9, Cbr1, Rps15a, Timcc, Cxxc5, Sh3bgrl3, Ppp1r21, Miga1, Cyb5rl, Cks1b, Tet1, D630039A03Rik, Ctu1, Avpi1, Nmt1, Gsx1, Srsf4, Pabpc1, Pak1, Birc5, Calm5, Vars1, Tmem205, Ptpn3,
Stat5b, Elp6, Unc119b, Golga7b, Chmp2b, Ginm1, Esr1, Snx10, Rab3ip, Txndc15, Pcyt1a, Or8g4, Wdr59, Nit1, Rnf146, Mindy4, Dcaf4, Iqgap1, Ndufaf6, Fpr3, Miga2, Tob2, Cmc1, Pbld1, Tctn3,
Stx3, Diaph1, Golga7, B4galnt1, Cyp20a1, Slc35b1, Cask, Mmp8, Ctxn3, Trim8, Tlr9, Hlx, Oprd1, Vma22, Gm10549, Bcl2l13, Ramp3, Copg1, Psd3, Dlk1, Pcdhb16, Praf2, Ackr4, Ano4, Mtap,
Ints1, Coq10b, Ccdc137, Kcnq5, Rassf8, Dot1l, Rnpep, Sptlc2, Kcnj10, Mical3, Fbxo42, Cdk20, Igkv3-10, Mrpl42, Pih1d2, Adamtsl4, Klhl17, Ppig, Myl10, Airim, Rab22a, Steap4, Trav12-1, Coro2a, Erp29,
Adra1b, Usp25, Vma12, Foxp1, Slc4a1ap, Cplx2, Camta1, AA474408, Nrtn, Whamm, Ngly1, Slu7, Zfp598, Ncf2, Lrrc23, Rxrb, Podn, Rfwd3, Trmo, Mgst1, Lair1, Cst7, Tulp4, Sh3bp4, Zfp947,
Tpi1, Ighv1-67, Zfp120, Zfp958, Slc71a2, Igkv7-33, Slc9d1, Gtse1, A130057D12Rik, Repin1, Itga5, Brms1, Mrpl51, Ggnbp1, Trib2, Igkv8-21, Pex3, Sec23a, Pigw, Ccdc51, Dock2, Arhgef17, Nfkbil1, Slc10a7, Uqcrc1,
Ect2, Chpf2, Dhx29, Spag1, Rag2, Rcc1l, Lrp10, Unc5cl, Igf1r, Rnf103, Rrn3, Pus7l, Gbp7, Heatr5a, Taf1a, Ssmem1, Erap1, Rrbp1, Chchd6, Auts2, Dnaaf11, Zkscan5, Ufsp1, Rab36, Atp6v0a2,
Bloc1s1, Tlr3, Dapk1, Uqcc6, Igkv4-78, Synrg, Trim28, Pcmtd2, Mtfmt, F2, Cystm1, Ccnd2, Bloc1s2, Ppp2r5c, Dhx30, Ccr5, Sec16a, Morc3, Atf1, Zfp808, Sdad1, Nsmce1, Ccnq, Nol3, C1qbp,
Commd9, Necap1, Ring1, Cimap1b, Slc10a6, Crybg2, Ccdc88c, Nudt18, Dera, Lrrc41, Ik, Htr1a, Mrpl37, Epcam, Nedd4l, Card6, Insig1, Galnt11, Cpd, Gsap, Adgrf3, 4930522L14Rik, Psmg2, Cyrib, Iqgap2,
Usp40, Cfap53, Peak1, Cnot8, Idua, Zfp286, Ecm2, Zfp568, Nrgn, Speg, Il34, Naglu, Tmem80, Clta, Grb10, Klhl21, Eaf1, Snx29, Gm29394, Apold1, Mdc1, Fxr2, Igkv19-93, Clic1, Stard3,
Teddm2, Ndufc1, Bfsp2, Capn12, Cpxm1, Dse, Gypc, Prkd3, Mpz, Wnt6, Tmem203, Lin54, Rexo5, P2ry12, Gramd4, Btf3l4, Cyth2, Tnfrsf9, Rps10, Srrm3, Arx, Mapk4, Slc9a7, Tanc2, Cox16,
Dnajc24, Usp10, Pde4d, Crtap, Ighv1-58, Cap1, U2surp, Atp6v1h, Trbv13-3, Robo4, Rhoj, Ubox5, Smc6, Hdac8, Thra, Kbtbd12, Ppp1r3f, Mrpl15, Suclg1, Eef1akmt3, Alkbh3, BC034090, Ppm1m, Echdc2, Lsm4,
Comtd1, Ctbp2, Smurf1, Ide, Calcoco1, Selenom, Ppp1r14a, Prxl2c, D8Ertd738e, Rab7b, Srrm2, Sun1, Trappc6a, Smad6, Grm4, Ptpn1, Clec4e, Nfia, Tnrc18, Epb41l2, Gm27029, Syp, Fubp3, Drc8, Ppp2r1b,
Dnttip1, Gap43, Spindoc, Ulbp1, Snx11, Cfap61, Cdk1, Cpne3, Luc7l, Kdm1b, Ppp1r12c, Ubac1, Sec63, Scarb2, Epdr1, Rps5, Frmpd1, Twnk, Serinc4, Tnfsf9, Arhgef19, Plpp1, Cmtm6, Hrh3, Fibp,
Parp16, Ttc21a, Oit3, Cnot6l, Sncb, Tyw1, Bltp3b, Fam13a, Igll1, Slc11a1, Cmtr1, Tuba1a, 2510039O18Rik, Plau, Pllp, Fbxo5, H2-K1, Zfp93, Mink1, Pten, Rfx5, Lman1, Stra6, Gipc1, Tmf1,
Ms4a4c, Zfp451, Gtpbp6, Psen1, Maml2, Fam221b, Poli, Trmt112, Clspn, Tbc1d10c, Pigz, Lamc3, 4933406P04Rik, Cct2, Traj41, Traf4, Trappc8, Dcbld2, Psmc2, Trappc2, Zfp655, Slc30a4, Decr1, Gm10961, Bnipl,
Ighmbp2, Tma16, Tmem229b, Cic, Ighv8-5, Gtf2f1, Casp4, Abhd18, Calm2, Las1l, Nxnl2, Mcrip2, Btaf1, Denr, Lrrc8a, Gpsm1, Jam2, Gdf5, Slc26a2, Tfeb, Zc3h12b, Clcn6, Nif3l1, Eri2, Gpatch2l,
Plpp3, Ighv8-9, Smim12, Dennd10, Dnaaf10, Herc4, Kansl1l, Rims3, Smap1, Tnfrsf11a, Tmcc3, Ninl, Ube2k, Zfp11, Sec22b, Rhoc, Zc3h10, Rcan3, Dimt1, Ccdc159, Dnm1, Nsd3, Ifitm2, Lgals3bp, Armc5,
Zbtb37, Mtf1, Ubap1, Usp24, Zswim9, P3h3, Gtf2h1, Iba57, Wdr13, Phf24, Or12j3, Acot13, Gpcpd1, Socs6, Lmln, Uso1, Mblac1, Cwc25, Ccdc33, Slc6a8, Lrrc18, Mt3, Crlf1, Tmem38a, Dip2b,
Ippk, Hax1, Rbm48, Bscl2, Gmfg, Borcs6, Chd1, Pcbp3, Skida1, Tmem39b, Phf3, Ormdl3, Kifc2, Capn3, Chp1, Rasgrp2, Slc26a6, Siglec1, Naa10, Cecr2, Plekhm2, Kremen2, Lmna, Arhgef10, Nae1
